# MP:0001409 increased stereotypic behavior

Organism: Mus musculus
Source: Enrichr library MGI Mammalian Phenotype 2017
Set type: genes associated with a phenotype

Genes (20):
Nlgn3 Arhgap32 Tnc Hcn2 Arhgef11 Cntnap2 Crebbp Shank2 Eif4ebp2 Pten Fez1 Mecp2 Drd3 Hgs Tshr Jakmip1 Grxcr1 Fmr1 Shank3 Cacna1c
